Organism: Homo sapiens
Source: Enrichr library Rare Diseases AutoRIF ARCHS4 Predictions
Set type: genes associated with a disease
Resource: https://amp.pharm.mssm.edu/geneshot/

Genes (200):
TYMP, KLF13, THEMIS2, SBNO2, LYN, UNC93B1, ICAM1, NCKAP1L, GRINA, MAP2K3, CSK, NCF1B, TRIM25, PILRA, ARHGEF2, CD274, ARHGAP45, FMNL1, OGFR, MYO9B, CEBPB, ANXA11, RELB, ACSL1, AP5B1,
NFKBIE, USF2, NPL, EML3, PLCB2, GNAI2, SIGLEC1, TICAM1, VSIR, SOCS3, ELF4, SOCS1, RASSF5, CYTH1, PTK2B, EMILIN2, GMIP, SLC2A6, SMAP2, LILRB4, SLAMF7, PPM1M, SH3BP1, TGFB1, NAPA,
C5AR1, TNFRSF1B, HLA-E, BCL3, SLC15A3, MOB3C, VASP, TAP1, IRF5, OSCAR, GRAMD1A, SIGLEC9, SIRPA, FERMT3, LCP1, HCK, CHMP4B, ADORA2A, NCF4, SLC43A2, TCIRG1, SPI1, STX11, CCR1, WAS,
RIN3, NCF1C, GPSM3, IFI30, CD53, GAK, ARAP1, CYBA, FBRS, ARHGEF1, TMEM127, ARPC1B, RHOG, LCP2, IRF1, CD4, AMPD3, NOD2, NLRC5, NFKB1, ADPRH, AOAH, PIK3AP1, EHD1, MGAT1,
IL4R, RNF19B, LSP1, PLEKHM2, PARP10, PARP12, PTPN6, HELZ2, NCF2, FCGRT, KCNAB2, TPP1, IL10RA, PPP1R18, PRKCD, DOCK2, DENND4B, TNFAIP2, MAPKAPK2, NUCB1, LAPTM5, TOM1, PSAP, SUN2, HLA-A,
PFKFB3, ADGRE5, WIPF1, ARHGAP30, TNIP1, NFKB2, IRF7, GRK2, NCF1, STK40, LILRB2, ARID5A, PIM3, CYTH4, GPR84, APOBR, CORO7, MAN2B1, LILRB1, HCLS1, CTSS, ARHGAP27, RAPGEF1, HLA-B, TFEB,
MYO1G, C1QC, PLAUR, IL1RN, DHX58, CD68, GRN, OAS2, ADAM8, MSC, SQOR, GPR132, CORO1A, IL6R, TBXAS1, PLEKHO1, LGALS9, TNFRSF14, CCR5, LILRB3, TYROBP, LITAF, FURIN, ARRB2, GBP2,
RPS6KA1, SECTM1, TYK2, DPP7, IFNGR2, TRAF1, IRF9, EFHD2, MX2, VAV1, ITGAX, SLAMF1, SIPA1, CD40, NINJ1, PIK3R5, STAT5A, CTSZ, EHBP1L1, ZC3H12A, ELL, STAT6, ARHGAP4, STXBP2, PLEKHO2

Set: Tetanus
